# DNA methylation SRC

Organism: Homo sapiens
Source: Enrichr library Enrichr Users Contributed Lists 2020
Set type: gene lists contributed by users
Resource: https://maayanlab.cloud/Enrichr

Genes (14):
STK3, PEG13, TUBA1B, CACNA1B, VAC14, SMOC2, AP3M2, DYNC1LI2, NIM1K, NRIP1, PCMTD2, COL4A1, NBAS, CELF5
